# respiratory electron transport chain

Organism: Schizosaccharomyces pombe
Source: Gene Ontology annotations
Aspect: biological process
Evidence codes: IBA biological aspect of ancestor; IEA electronic annotation

A process in which a series of electron carriers operate together to transfer electrons from donors such as NADH and FADH2 to any of several different terminal electron acceptors to generate a transmembrane electrochemical gradient.

Genes annotated directly (5):
- cir2 (electron transfer flavoprotein-ubiquinone oxidoreductase): involved in, IEA
- cob1 (cytochrome b, Cob1 (predicted)): involved in, IEA
- cox1 (cytochrome oxidase subunit 1): involved in, IBA
- cox3 (cytochrome oxidase subunit 3): involved in, IEA
- sdh2 (succinate dehydrogenase iron-sulfur subunit protein): involved in, IBA

Further genes annotated to more specific terms (25):
nde1, cox5, qcr7, qcr9, cox2, rip1, sdh3, qcr6, cyt1, qcr2, tim18, erv1, sdh1, cox8, cyc1, cox6, emi5, cox12, cox9, ndi1, cox7, cox13, qcr8, cox4, qcr10

Identifier: GO:0022904
Synonyms: electron transfer
Parent terms: is a electron transport chain; part of cellular respiration
Child terms with annotated genes: aerobic electron transport chain (29); ATP synthesis coupled electron transport (29)
